VAMP5 (Homo sapiens): relations recorded in MSigDB transcription factor motif sets

VAMP5 has its expression controlled by ETS2; FOXO4; JUN.